Organism: Homo sapiens
Source: miEAA, NPInter mature

microRNAs (1):
- hsa-miR-106a-3p

microRNA set: LL0XNC01-250H12.3
